# ADULT syndrome

Organism: Homo sapiens
Source: Enrichr library Rare Diseases AutoRIF Gene Lists
Set type: genes associated with a disease
Resource: https://amp.pharm.mssm.edu/geneshot/

Genes (13):
- AQP4 (aquaporin 4)
- BBC3 (BCL2 binding component 3)
- CGA (glycoprotein hormones, alpha polypeptide)
- CKAP4 (cytoskeleton associated protein 4)
- COL18A1 (collagen type XVIII alpha 1 chain)
- DHRS3 (dehydrogenase/reductase 3)
- KY (kyphoscoliosis peptidase)
- MDM2 (MDM2 proto-oncogene)
- PERP (p53 apoptosis effector related to PMP22)
- S100A2 (S100 calcium binding protein A2)
- SLC2A1 (solute carrier family 2 member 1)
- SLC2A4 (solute carrier family 2 member 4)
- TP63 (tumor protein p63)
